CymR-1 iModulon
Bacillus subtilis 168, iModulonDB, dataset modulome

Regulator: CymR
Category: AA/Nucleotide Metabolism
Overlap with the known regulon: precision 76%, recall 52%
Method: independent component analysis of an RNA expression compendium
Expression variance explained: 0.64%

Member genes:
- cysK (BSU_00730): cysteine synthase [Amino acid transport and metabolism]
- cah (BSU_03180): cephalosporin C deacetylase) [Secondary metabolite biosynthesis, transport, and catabolism]
- ycgL (BSU_03190): unknown [Function unknown]
- ydbM (BSU_04520): acyl-CoA dehydrogenase [Lipid transport and metabolism]
- yezD (BSU_07190): unknown
- tcyP (BSU_09130): cystine and diaminopimelate transporter [Intracellular trafficking and secretion]
- yhcN (BSU_09150): unknown [Function unknown]
- yjnA (BSU_12400): unknown [Function unknown]
- cysH (BSU_15570): phosphoadenosine phosphosulfate sulfotransferase
- cysP (BSU_15580): sulfate transport in via proton symport
- sat (BSU_15590): sulfate adenylyltransferase
- cysC (BSU_15600): adenylyl-sulfate kinase
- ylnD (BSU_15610): probable uroporphyrin-III C-methyltransferase
- sirB (BSU_15620): sirohydrochlorin ferrochelatase [Function unknown]
- ylnF (BSU_15630): probably precorrin-2 dehydrogenase [Coenzyme transport and metabolism]
- yrhC (BSU_27240): unknown [Function unknown]
- mccB (BSU_27250): cystathionine lyase/  homocysteine gamma-lyase
- mccA (BSU_27260): O-acetylserine-thiol-lyase [Amino acid transport and metabolism]
- ascR (BSU_29400): alkyl-sulphur catabolism regulator, transcriptional activator ([SW|LysR family]) [Transcription]
- luxS (BSU_30670): S-ribosylhomocysteine lyase [Signal transduction]
- yxxB (BSU_39440): unknown [Function unknown]
- yxeR (BSU_39450): ethanolamine transporter in/out via proton symport [Amino acid transport and metabolism]
- yxeQ (BSU_39460): unknown [Function unknown]
- sndB (BSU_39470): N-acetylcysteine deacetylase
- yxeO (BSU_39480): putative S-(2-succino)cysteine [SW|ABC transporter] (ATP-binding protein) [Inorganic ion transport and metabolism]
- yxeN (BSU_39490): putative S-(2-succino)cysteine [SW|ABC transporter] (permease) [Inorganic ion transport and metabolism]
- yxeM (BSU_39500): putative S-(2-succino)cysteine [SW|ABC transporter] (binding protein) [Cell wall/membrane/envelope biogenesis]
- snaB (BSU_39510): S-(2-succino)cysteine N-acetyltransferase [Transcription]
- yxeK (BSU_39520): N-acetyl S-(2-succino)cysteine oxygenase
